# secretory granule

Organism: Drosophila melanogaster
Source: Gene Ontology annotations
Aspect: cellular component
Evidence codes: IBA biological aspect of ancestor; IDA direct assay; IEA electronic annotation; ISS sequence or structural similarity

A small subcellular vesicle, surrounded by a membrane, that is formed from the Golgi apparatus and contains a highly concentrated protein destined for secretion. Secretory granules move towards the periphery of the cell and upon stimulation, their membranes fuse with the cell membrane, and their protein load is exteriorized. Processing of the contained protein may take place in secretory granules.

Genes annotated directly (6):
- 7B2 (7B2): located in, IEA
- AP-1gamma (Adaptor Protein complex 1, gamma subunit): located in, IDA PMID:21490149
- Snap24 (Synaptosomal-associated protein 24kDa): colocalizes with, IDA PMID:11058092
- IA-2 (IA-2 protein tyrosine phosphatase): is active in, IBA | located in, IEA
- Rph (Rabphilin): located in, ISS
- Chc (Clathrin heavy chain): located in, IDA PMID:21490149

Genes annotated directly: is active in, IBA (4):
CG32536, Rab27, Rop, Snapin

Further genes annotated to more specific terms (19):
CG13855 CG14490 CG16984 CG30429 CG5235 cmpy dpp Fuca gbb ICA69 Itpr olf413 Rab11 snky Swip-1 Syt1 Sytalpha Tbh tum

Identifier: GO:0030141
Parent terms: is a secretory vesicle; part of endomembrane system
Child terms with annotated genes: acrosomal vesicle (7); secretory granule membrane (10); dense core granule (6); secretory granule lumen (1)
